Setophaga fusca: curated Gene Ontology annotations
Source: UniProt-GOA
Evidence codes: ISS sequence or structural similarity

absorption of visible light (biological process, GO:0016038)
- SWS1 (G-protein coupled receptors family 1 profile domain-containing protein): involved in, ISS
- SWS2 (G-protein coupled receptors family 1 profile domain-containing protein): involved in, ISS
